# absent fibroblast proliferation

Organism: Mus musculus (genes given as human orthologs)
Source: Harmonizome dataset MPO Gene-Phenotype Associations
Set type: phenotype
Association: gene-phenotype associations from phenotyping studies of knockout mice
Measurement: association by various assays depending on phenotype

failure of a fibroblast cell population to undergo expansion by cell division (Mammalian Phenotype Ontology, MP_0011705)

Genes (8):
CDK7, DNM1L, HUS1, MAP3K7, MYC, PGGT1B, SP2, TXNRD1

Link: http://www.informatics.jax.org/searches/Phat.cgi?id=MP:0011705
